# Rfx3 (regulatory factor X, 3 (influences HLA class II expression)) (part 1 of 4)

Organism: Mus musculus
Source: TFLink, small- and large-scale evidence

Targets (11336):
Sec11a, Gpr157, Qrsl1, Adi1, Trmt13, Wrap73, Syt6, Ddx19b, Pgap4, Uqcrfs1, Rrp8, St6gal1, Pgls, Dysf, Nr2f6, Afg3l2, Ehd3, Upf3b, Aamp, H2bc21, Spef1, Fmo4, Ptp4a1, Abtb1, Jmjd8,
Cetn2, Isoc2b, Slc7a1, Nmur1, Zfp449, Zfp113, Tnni2, Nanos2, Eif3a, Zfp180, Znrd2, Elovl7, Znhit1, Tmem50a, Syt5, Smpd2, Id2, Ptchd1as, Chsy1, Fam53a, Egr4, Tmtc4, Cnot2, Eif3d, Tmem184c,
Ints3, Cnot4, Acbd6, Kiz, Ss18l2, Ca2, Ak4, Galns, Rbm4b, Cimip3, Ly96, Got2, Tmem232, Wdr41, Gucd1, Psme4, Abcc8, Phax, Il27ra, Aqr, Commd9, Atf1, Lcmt2, Garre1, Ggcx,
Naaa, Rab33b, Ankrd35, Mfap1b, Adamtsl5, Gapvd1, Snrnp200, Plod1, Atrnl1, Cables2, Sema5b, Ctdspl2, Cramp1, Rock2, Kcnb2, Ttc34, Tmem53, Dcdc2b, Slc39a10, Bdp1, Lig4, Prkcq, Rhou, Rbm47, Srp9,
Zcchc18, Bag4, Glp1r, Eno1, Tacc2, Malt1, Rexo2, Slc30a7, Lgi2, Atp6v1e1, Abcg2, Mzt1, Tut1, Gfm1, Prkdc, Vwde, Tirap, Bloc1s2, H1f3, Fbxo8, Sin3b, Ppp1r14c, Ccdc86, Ivd, Rrn3,
Snapin, Pcdhb16, Gm10715, Hpf1, Lmbrd1, Phkg2, Cbx2, Psmb4, Tomm40, Golga5, Cep162, Rnf135, H2ac4, Syp, Tmem240, Vps37b, Hbegf, Ccl28, Utp23, Rora, Dvl2, Brms1, Sec14l5, Plcl1, Amz2,
Nol10, Aasdhppt, Rac1, Slc44a3, Tigd5, Dmac2, Cnih2, Naa16, Gpatch4, Atg16l1, Rab28, Tatdn3, Fbxw11, Gpi1, Ghitm, Fzd1, Myf6, Cetn3, Ift38, Rasd1, Entpd1, B3galt1, Rufy4, Zdhhc12, Hs3st3b1,
Safb, Dus1l, Dnaaf19, Zfp189, Spg7, Gdf6, Patj, Pttg1ip, Srek1ip1, Tmem266, Btf3, Zfp273, Abi2, Sart3, Cyfip1, Fastkd1, Fat4, Cers4, Fam72a, Cfdp1, Ppdpf, Sv2a, Ap3s1, Arhgap26, Akap10,
Epn2, Adipor1, Vamp1, Mtch1, Alg13, Tmem170, Cit, Nop56, Ripor1, Cacfd1, Cfap161, Kcnj11, Saxo4, Srgap2, 2810021J22Rik, Arfip1, Mtus1, Mrfap1, Tvp23b, Spata3, Nav1, Edf1, Pfkl, Fbxl14, Dpy30,
Tpp2, Lactb2, Optn, Map3k6, Nkain1, Nme7, Ilk, Tes, Arhgef1, Rabl2, Epha6, Sdhaf2, Podxl, Cog7, Asl, Slc2a6, Rgs12, Glis3, Ezh1, Cacul1, Jmjd4, Cacna2d1, Tlcd1, Kctd18, Gm27029,
Pdzd7, Homer1, Arl2bp, Tiparp, Plcb4, Polr2l, Cdyl, Spg21, Jam2, Camta2, Abraxas1, Styx, Ccdc12, Psmd13, Git1, Cep135, Retreg1, Gas2l3, Glce, Cfap263, Ppp1r26, Spata32, Ccdc74a, Supt4a, Ormdl3,
Tbc1d8, Tmem191, Nek2, Crlf1, Gja4, Rictor, Rab8b, Esam, Map3k1, Fgf21, Phkb, Stim2, Dmd, B4galnt4, Dnajb4, Zfp697, Bclaf3, Rcor3, Arpp19, Tbr1, Fbxo10, Rpf1, Dpp3, Rhot2, Fam204a,
Prmt8, Cyp2d26, Trmt5, Arhgef12, Aggf1, Hexim1, Fgd3, Septin2, Tmco6, Rpusd2, Dnah7c, Pbdc1, Cdc123, Cisd2, Dbil5, Dnajc10, Snx15, Nsd3, Uckl1, Jun, Zfp3, Bcas3, Mri1, Mtmr10, Itgam,
Nxph3, Exosc9, Bik, Syne3, Uqcr11, Rmp64, Scap, Apobec4, Sertad4, Sumf1, Cdhr18, Dusp7, Vasn, Dgcr2, Zfx, 2210016L21Rik, Fam216a, Tedc1, Plekhj1, Wdr5b, Hmg20b, Rab35, Iws1, Plag1, Cryl1,
Fam81a, Mapk10, Chmp3, Ccdc8, Arg2, Edil3, Gpt2, Ppp3cb, Vti1b, Lmbr1l, Ctdsp2, Acadl, Ccdc51, Rtp4, Irf8, Tenm2, Gm20532, Ube2j1, Cnnm4, Zfp942, Toe1, Csnk1a1, Tbc1d17, Extl1, Nefm,
Ep400, Tdrd9, Atf7, Plagl1, Fahd1, Golm2, Pknox1, Hectd1, Homer3, Mpc2, Ipp, Psme2, Lonrf3, Med8, Pitx3, Add1, Ercc6l2, Efhd2, Cdkn1a, Map3k4, Ttc21a, Morn1, Gm20458, Atp5mc3, Lrrc8b,
Pea15a, Plrg1, Wfs1, Lama5, Nsfl1c, Frat1, Tekt3, Kirrel3, Plekhh3, Rpsa, Borcs6, Mrpl15, Pkib, Fndc3b, Itpr2, Lrp2bp, Krt80, 4933427D14Rik, Carinh, Vsnl1, Taf9, Copg1, Ddx39a, Adra1b, Nbeal1,
Rnaseh2c, Psmd5, Scnn1b, Hdac5, Cc2d1a, Noc2l, Glyr1, Tspan4, Slco3a1, Fbxw5, Tnfrsf19, Zc3h4, Skil, Dact2, Trim8, Gnaz, Gm9955, Hmces, B4galt6, Oplah, Dcaf8, Ptges2, Alb, Atg10, Tusc3,
Vps35l, Itgb1bp1, Ap4b1, Nfkbil1, Pals2, Vps13c, Trim3, Chrnb4, Impact, St7l, Cdc42bpg, Mdp1, N4bp1, Saal1, Pfkfb1, Dst, Ankrd52, Get4, Trmt10b, Mast4, Dctn1, Tnpo3, Crlf3, Trim44, Thnsl1,
Foxa1, Pigz, Pnpla7, Ndufa8, Ttll1, Araf, Smc3, Ccno, Mprip, Hmga1, Skp2, Zfp703, Rnf157, Arpc1a, Pik3ca, Jkamp, Riok2, Rundc3b, Spry1, Itpa, Stat5a, Abca1, Emp2, Bcat2, Haus8,
Slc12a9, Meis2, Arglu1, Hid1, Tubb6, Qdpr, Smim7, Pcx, Actg1, Rnpep, Upb1, Mgat1, S100a11, Zfp516, Clxn, Herc4, Gm37988, Ift27, Taf1a, Calml4, Faim2, Zc3h13, Ranbp17, Tyw5, Ankrd28,
Cdk2ap1, Use1, Zfp319, Vcl, Sfswap, Tsen34, Eif4g2, Itga6, Wwox, Zmynd8, Dazap1, Ankrd37, Plpp7, Pnisr, Timm23, Gramd1c, Ankrd34c, Rragb, Gm42543, Wdr38, Taf9b, Prpf19, Zfp142, Ush1c, St3gal3,
Trim66, Brf1, Epha7, Dnajc12, Map3k5, Map3k2, Gprasp3, Rhov, Zfp956, Tctn1, Faap24, Pop5, Naip2, Vpreb1a, Alk, Prrc2b, Zfyve9, Ksr2, Rpl7l1, Lrpprc, Spats1, Ift56, Nsmf, Klf4, Cops3,
Rai1, Mlh1, Gcnt2, Gcc1, Slc72a1, Ndufb6, Gjd2, Cers1, Cibar2, Apoc3, Zfp365, Prpf40a, Tent4b, Anxa5, Msh6, Tmt1b, Mark3, Fip1l1, Aaas, Mon1a, Txnip, Rps19bp1, Ikbip, Uchl3, Poglut1,
Stard6, Acvr1c, Tkt, Phf8, Ap4e1, Clybl, Mtfmt, Ikbke, Pole3, Gm28044, Edn3, Ints10, Ddx46, Maea, Fxr1, Abl1, Rps6ka3, Myzap, Katnal1, Ppig, Josd2, Jpt1, Kif1c, Nr2c2ap, Poc1a,
Ywhae, Arpc4, Scaf1, Nomo1, Golgb1, Cnpy4, Tmem245, Kcnip4, Ddrgk1, Dffb, Cox4i1, Stxbp4, Adam17, Fhip1b, Pcdhb5, Ubtd1, Fez2, Nsun5, Cd320, Dpysl3, Ring1, Tada2a, Laptm4a, Boc, Pogz,
Nt5m, Txndc9, Zfp664, Slc6a17, Tanc2, Sox12, Gsx1, Ezh2, Tap2, Jrk, Cerkl, Prrg4, Igsf9, Srp19, Suclg1, Decr1, Pcdh10, Fhip2b, Irag1, Scrn1, Drc2, Tmem219, Mipep, Pcgf5, Dnajc3,
Ankrd50, Kctd9, Chst15, Edem3, Tyms, Dcaf17, Stk32b, Otub2, Tex2, Psmd8, Rab27a, Brinp1, Cisd3, Ube2g2, Nars1, Cep295, Cacna2d4, Epas1, Cnr1, Leng8, Wdr5, Zdhhc4, B4galt3, Glul, Ppp1r9a,
A930002H24Rik, Col6a6, Def8, Spmap2l, Urod, Sh3gl3, Fam111a, Ube2z, Rad23b, Npas4, Ramac, Alkbh2, Mien1, Myh10, Sugp1, Ccdc38, Coro1b, Ano8, Pwwp3a, Psph, Mccc2, Clip1, Mast2, Nsun7, Neurl4,
Hap1, Brcc3, Hmgcs1, Pla2g2d, Usp34, Alg3, Nim1k, Ddx56, Trim11, Ift81, Mgat5b, Tmem143, Cfap300, Adgrb2, Bud31, Pdlim3, Wbp4, Afg1l, Mrps5, Nfic, Prmt5, Ctdp1, Tmem126a, Usp1, Bsn,
Fam221a, Pwwp4d, Tars3, Rnf169, Zfp64, Rab11fip5, Pde7b, Mettl13, Kbtbd4, Fam135a, Agl, Tshr, 4930444P10Rik, Ccdc134, Slc12a8, Drg2, 9530068E07Rik, Gm26920, Arhgap12, Pxn, Zfp1008, Rpa3, Or51f1d, Sned1, Cuedc2,
Mfn2, Slc75a1, Uvrag, Polg2, Polr2k, Srsf6, Ddost, Sec14l4, Gak, Acsl1, Herc3, Bmal1, Dnal1, Dsn1, Traf2, Tnfrsf25, Polr2g, Mroh1, Gmeb1, Zhx1, Or52n1, Rnd2, Tbc1d32, Dhx35, Rce1,
Cars1, Misp3, Pus3, Tmem119, Alkbh1, Kcnq2, Myl6b, Paqr4, Cmtm8, Oard1, Fchsd1, Emsy, Mtmr7, Stk10, Klc4, Htra1, Hipk1, Serbp1, Rbbp8, Ubxn10, Gpam, Kcnt1, Cdh22, Fam120a, Itpkc,
Nnat, Tgfa, Mrpl12, Rragc, Fbxo24, Cldn11, Mta1, Cdc14b, Cpsf3, Ncstn, Cdk5rap1, Zfp35, Bcl9, Krt7, Mtch2, Lgalsl, Aup1, Ldaf1, Rab13, Bbx, Hmga2, Ube2h, Atm, Vps26c, Ndufa5,
Ctc1, M6pr, Cap1, Fgfrl1, Sbds, Rflna, Aebp2, Dtnb, Arhgef7, Iars1, Med30, Traf5, Cyb5b, 4921504E06Rik, Fkbp1a, Gdpgp1, Rhbdl3, Adgb, Mvb12a, Fxyd6, Mtnd2, Ccne2, Prkx, Asf1b, Ntng2,
Mapk6, Cbr4, Rpl13a, Zc3h15, Sack1h, Rnf4, Srgap1, Becn1, Extl3, Nrip3, Crot, Pald1, Tarbp1, Rfc1, Oas1b, Tysnd1, Cdca4, Samd10, Nipal3, Arl6ip6, Ccdc166, Cdkl1, Trpa1, Tcf3, Prr29,
Or3a1d, Abcd1, Sirt7, Lrig1, Zxdc, Leo1, H2ac7, Kdelr2, Srrd, Emid1, Dnm1, Ttc7b, Fads6, Atp5pb, Hdac1, Mafk, Dusp6, Cnot6l, Syt9, Polh, Dlx2, Exoc4, Psma3, Polr3b, Ccdc157,
Mocs1, Caps2, Pola2, Dnmt3b, Ddx20, Gga1, Mad1l1, Men1, Mbp, Rbm12b2, Pdcd2, Zscan29, Cdc26, Deaf1, Mob2, Xrn1, Gpatch2l, Obi1, Tmprss5, Stx4a, Zfp583, Stam2, Xkr4, Slc38a12, Zbtb4,
Rab11b, Mtif3, Spef1l, Slc68a2, Ccin, Ccdc180, Mbnl2, Agpat5, Fbxl16, Ints5, Txlng, Plekha4, BC034090, Amacr, Ppil4, E030030I06Rik, Cd37, Nme2, Igf2r, Smg6, Atp13a1, Myo5a, Rab37, Fn3k, Gpr173,
Blcap, Haus3, Clec2l, Vma21, Kcp, Xpnpep1, Ctnnb1, Gpc1, Als2cl, Lrrc20, Clic1, Lsm1, Ube2e2, Ttll7, Tfb1m, Abcf1, Rnf145, Neurl3, Nup43, Ubp1, Rprd1b, Rps6kb1, Tsacc, Foxo1, Rps6ka6,
Fsip1, Glis1, Adpgk, Nedd1, Ube2v1, Cldn15, Nsun3, Plcg2, Izumo4, Kif1b, Ehhadh, 1700064H15Rik, Ppil6, Pigh, Gstm6, Anks6, Htatsf1, Myom2, Casr, Nabp1, Foxa3, Uba52, Drc8, Irak3, Ntaq1,
Usp6nl, Nap1l1, Elac1, Iars2, Ndufb2, Cad, Pip4k2a, Ccdc150, Il1rap, Efl1, Sart1, Il34, Rem2, Flywch1, Cggbp1, Pef1, Madd, Pusl1, Tsku, Eif2b3, Usp13, Flii, Dlgap4, Sdcbp, Mrm2,
Slc25a5, Tet2, Gpr135, Znrf2, Tars2, Mllt10, Tiam1, Dydc1, Dtd1, Tsen54, Clgn, Coro1c, Gusb, Stk24, Acaa2, Zc3h18, Xylt2, Zdhhc16, Cfap126, Pex5, Fbxo4, Ndufb3, Cyrib, Tpte, Lifr,
Zfp661, Pax6, Cdc16, Scamp5, Rpn1, Snrpg, Vac14, Nifk, Rita1, Urb2, Ppp1cb, Epb41, Lmo2, Dner, 2010109A12Rik, Ubr5, Brd8, Smim26, Khdrbs3, Zbtb22, Nadk, Arfgap2, Tnni3k, Chmp1a, Polr2b,
Qser1, Dctn6, Cimap2, Ifngr1, Zfp719, Nfxl1, Farp1, Arhgap20, Ap3d1, Nudt2, Atp6v1b2, Pgm2l1, Fbf1, Rnf31, Rps6, Lsm6, Adamts19, Map3k7, Hivep2, Ciapin1, Dop1a, Tmem9, Mtss1, Creb3l2, Sap30,
Necab2, Ift70b, Atp5po, Runx3, Itpr3, Crmp1, Ppp2cb, Fam185a, Zfp329, Pax5, Sgta, Ccnb2, Dusp16, Ero1b, Noc3l, Odf2l, Atn1, Polr2j, Mrm1, Izumo1, Scml4, Fgf9, Ccdc77, Dnajc24, Txndc12,
Naa50, Zfp287, Lrrc61, Snap91, Rangrf, Zbtb18, Hexd, Psmf1, Zbtb8os, Myo1b, Phlda1, Tssk6, Flywch2, Ift172, Ubqln4, Zfp715, Acads, Aldh9a1, Fzd9, Tmc6, Nacc2, Letm1, Olfml1, Ccdc88a, Lrsam1,
Tekt1, Bcl7a, Zfp598, Maskbp3, Hps6, Miga1, Mras, Siae, Crnkl1, Atf7ip, Rap1gds1, Nek7, Brox, Lpin2, Phtf1, Epc1, Ap2m1, Gna13, Bbs4, Cpne3, Meis1, Cul5, Bcl2l13, Mapkapk2, Grn,
Tsnax, Cdca8, Prdx1, Fam76b, Utp11, Ano4, Itgb5, Pgghg, Cadm3, Rab1b, Epm2a, Ints7, Mrpl52, Traf3, Sgk2, Sephs2, Coro1a, Dut, Ccdc63, Hmgn2, Got1, Osbpl2, Pear1, Pds5a, Atxn2,
Krt18, Srebf2, Nrsn1, Ttc28, Tmem125, Psmb3, Dnajc16, Spata20, Mcm2, Rtp1, Senp8, Zbtb25, Tep1, Pbld1, Bms1, Rnf32, Tefm, Numbl, Spcs1, Jph3, Rbpj, Eml3, Dhx58, Cdk14, Etfbkmt,
Cox19, Otoa, Edem2, Mxi1, Chsy3, Trappc5, Niban2, Xk, Fyn, 1700025C18Rik, Dpysl5, Snx19, Slc22a16, Pgap6, C1ql3, Cenpb, Blnk, Pou2f1, Sft2d2, Ptov1, Nsun2, Mybpc1, Pars2, Nfasc, Acat3,
Cenpm, Syne2, Lsm3, Pak6, Sec16a, Sema3e, Mrpl3, Adora2a, Tsr1, Zc3h11a, Ccdc40, Idh2, Eid1, Ndufa2, Gskip, Eps15l1, Isg20l2, Rpp30, Inppl1, Insig1, Magoh, Umad1, Dpp4, Hsd17b14, Smad6,
Pla2g4e, B3gnt3, Gm21738, Il1r1, Zfp579, Hikeshi, F2rl2, Ddx54, Ppip5k1, Atp6v1f, Iqgap1, Map1lc3b, Cep131, BC024978, Ipmk, Fgd5, Cask, Entpd5, Czib, Gsap, 4930519P11Rik, E2f2, St6galnac6, Spns2, Atad3a,
Timm10, Usp40, Casp8ap2, Tmem115, Acox3, Tent5a, Igsf8, Zcchc3, Mapre2, Mogs, Xiap, Gen1, Cxxc4, Bag6, Hivep3, Supt6, Trim37, Tgfbrap1, Gramd2a, Dtd2, Fhip2a, Zfp932, Tcp11, Il7, Ano9,
Hilpda, Trf, Mis18bp1, E2f5, Setd1a, B3gnt2, Pla2g15, Gstcd, Hsf2, Irak2, Ptdss1, Tpm1, Clec16a, Anp32a, Stk40, Elf1, Poldip2, Kifbp, Atp11a, Knl1, Mtnd5, Btg1, Hmgb3, Tox, Dennd2b,
Tgfbr3, Snapc1, Slc26a6, Elovl6, Mrps17, Erbb3, Snai1, Dux, Kndc1, Hadh, Bub1, Cep57l1, Acot2, Ankrd6, Ephb2, Mrps6, Phactr1, Anapc16, Nkapd1, Ppp1r3f, Stk4, Fam13b, Siah1a, Ark2n, Fbxl18,
Mtcl2, Senp1, Igf2bp2, Entrep2, Klf11, Trmo, Klf8, Rps18, Phf19, Nr2c2, Zfp92, Mtrf1l, Pde1c, Satb1, Atp9b, Carmil3, Lrrc41, Ccdc39, BC106179, Ddx1, Zc3h12b, Samd4, Tbc1d1, Tmem126b, Agtrap,
Tnr, Zc3h10, Ankfy1, Wnt3, Rubcn, Nfib, Cinp, Sorbs2, Galnt4, Sirt1, Dock4, Irf5, Ik, Cpsf2, Ghsr, Rabggta, Amotl2, Nck1, Pgbd1, Rack1, Gpr160, Slx4ip, Ocel1, Kmt5a, Ngly1,
Ccdc110, Zmynd19, Samd8, Ogfr, Fancg, Mrpl32, Swi5, Cadm2, Fam193a, Rpl18a, Ppif, Cdca3, Brme1, Sars2, Sac3d1, Mapkbp1, Acsf3, Dchs1, Hlf, Fam53c, Anapc11, Glrx2, Sema4c, Plec, Pmvk,
Serpine1, Ikbkb, Uxs1, Spata7, Ikzf4, Zfp362, Zmat2, Lats1, Immt, Ubr1, Chmp6, Frmpd1, Ppp4r2, Gpd2, Kremen2, Rassf8, Eri1, Bard1, 1700001O22Rik, Ktn1, Adgrb3, Timp2, Smurf1, Tspan13, Eef1akmt4,
Ubqln1, Kcnh4, Rc3h1, St8sia4, Dffa, Fam32a, Gm21798, Ormdl1, Eri2, Tle6, Ralgps2, Mcm7, Ranbp3, Tbc1d20, Cbfa2t2, Hyou1, Rpl11, Slit1, Crocc, Cdc42ep3, Chrac1, Fibp, Tgfbr1, Phrf1, Dyrk2,
Tmtc1, Aspm, Trmt44, Ccdc148, Gpatch1, Trp53, Crcp, Gab3, Tnfrsf17, Zfp458, Parp12, Rab20, Arrdc2, Kcng3, Traf6, H1f4, Cd47, Ankrd16, Rnls, Qsox1, Atp4a, Nfe2l3, Rffl, Ca13, Ptbp3,
Mdh1, Nfkbib, Rab1a, Lhfpl6, Slc25a38, Aldh4a1, Ptger4, Pom121, L3mbtl2, Irak4, Cacybp, Pex7, Nhej1, Tmem167b, Rnf138, Asxl2, Kcnj12, Gm3336, Stard13, Prmt2, Cep290, Rerg, Pih1d2, Ddo, Nfkb1,
Arhgef18, 2310034G01Rik, Tram2, Cenpt, Ttll5, Agpat1, Pitpna, 2610318N02Rik, Fhad1, Bbs10, 2510039O18Rik, Ing3, Map1a, Abhd14a, Iglon5, Fhl1, Zfyve16, Cyb5r4, Taldo1, Pld2, Slc12a6, Mrgbp, Sema3f, Celf2, Tnfsf12,
Tyw3, Bmper, Cdhr5, Insrr, Zcchc10, Arrdc3, Ankrd10, Med22, Tmem117, Uqcc4, Cog2, Nup107, Pold4, Zswim3, Dhps, Slc25a30, Pomt1, Aldoart1, Psip1, Thra, Nptn, Psmc2, Fnip2, Pin1, Abi1,
Zfp106, Ak1, Cbx1, Mark1, Kcnh2, Lipg, Cwc27, Get1, Cyp2d22, Ahdc1, Dmtn, Tgfb3, Abce1, Ric8a, Pcdh11x, Atp5f1e, Camk2b, Cldnd1, Pip4k2c, Pik3c2a, Sec23ip, Or11i1, Rgs7bp, Arl10, Idi1,
Med13l, Spata6, Pcsk2, Il17ra, Nop16, Mccc1, Mphosph8, Wnt1, Alg2, Erh, Hip1r, Tbrg4, Slco4a1, Ubr2, Klhdc4, Mib2, Ttpal, Wnt4, Polr1b, Mrpl39, Agbl2, Aprt, B930094E09Rik, Wnt16, Irf9,
Rnft1, Lime1, Rpl29, Faf1, Setdb2, Zfp236, Csnk1g1, 9430097D07Rik, Crk, Tmem248, Plagl2, Rnf122, Eeig2, Ndufv1, Ncoa5, Ccdc14, Scn9a, Ndufaf4, Gnb1l, Esf1, Lonp2, Six4, Tubgcp6, Hif3a, Necap2,
Coxfa4l2, Gphr, Sirpa, Aurka, Pim3, Mrpl20, 2610028H24Rik, Nudt13, Ifnar2, Taf1b, Nln, Nhlrc2, Gzf1, Vtn, Eif3m, Asph, Mob1b, Mapk1ip1, Slk, Metap1, Gm15217, Klhdc3, Zbbx, Plscr3, Sf3a3,
Ssr4, Odr4, Psmg3, Pcdhb20, Sh3d19, Ost4, Txndc17, Atpaf1, Npy4r, Gmfg, Cmtm6, Sclt1, Ctso, C2cd5, Ttc7, Rpn2, Kif7, Grid1, Vti1a, Med14, Prdm4, Trim45, Chpf2, Gm11042, Mapk9,
Gas7, Gfi1b, Haus6, Zfp239, Mis12, Ankzf1, Senp3, Lrrc59, Rnaseh2b, Mpc1, Pigx, Fus, Fbxo6, Dlg4, Spaca6, Ifnar1, Azin1, Cfap251, Cbfa2t3, Kifc3, Apbb1, Gnas, Nipsnap3b, Ftsj3, Adam11,
Krabd3, Syn1, Esrra, Dph7, Fcor, Pcid2, Mmut, Lrrc8c, Faap100, Rsph4a, Ggt5, Zfp953, Exosc3, Zdhhc13, Sec61b, Ckap2, Pop4, Nsrp1, Pdgfrl, App, Echs1, Ints12, Primpol, Arf5, Resf1,
Ube2j2, Gtf3c2, P2ry1, Prop1, Cep170b, Nmnat3, Bst2, Etv5, Atp6v1a, Ndc80, Sema3c, Rhno1, Eif1ax, Uqcc1, Prim1, Nubpl, Mcidas, Btf3l4, Rbpjl, Dnali1, Txndc15, Eno2, Naxd, D5Ertd579e, Cyth3,
Cd24a, Cd276, Stambp, Slc39a11, Rpl21, Cdh4, E2f6, Kif19a, Rmi1, Slc46a3, Hhat, Tspan31, Fam107b, H2ac18, Virma, Hnrnpk, Pde6c, Trim6, Tapbp, Dhrs7b, Psmc5, Mamdc4, Mpdu1, Rmc1, Insr,
Emb, Selenof, Atg2a, Arl15, Ptpn7, Hsp90b1, Ssh2, Kcnc1, Aldh5a1, Ormdl2, Pyurf, Phpt1, Enah, Pknox2, Slc35a4, Gm28539, Rps7, Celf5, Arhgef40, Dnlz, Rabepk, Tmem179b, Osgep, Tfdp2, Sec23a,
Pik3r3, Utp3, Gfer, Sdk1, Brd7, Celsr1, Klhdc7a, Zswim7, Shcbp1, Herc2, Zfp157, Myo18a, Rusc1, Ctu2, Arhgef17, Tbc1d2, Lpp, Pinx1, Bicd2, Ccng1, Dctpp1, Zfp551, Atl2, Mtr, Ado,
Ap1ar, Chrd, Katnal2, Surf1, Aldh16a1, Strip2, Nfe2l1, Shmt1, Syt7, Timm8b, Pnma8a, Tnfsf11, Rbm22, Chmp2a, Zfp263, Gfus, Kdg4, Tspyl3, Abat, Dnaja1, Dock7, Rrp9, Tmem50b, Lsamp, Hykk,
Btbd9, Foxp4, Prok1, Rhebl1, Coil, Wdr37, Bcl2l2, Rabif, Cbfb, Sdr39u1, Ankrd13b, Snap29, Wwp2, Slc38a9, Mau2, Actb, Dph1, Tpm3, Ttbk1, Zfyve28, Chd6, Rragd, Uaca, Nufip1, Armh4,
Adprhl1, Cemip, Rere, Tmem41a, Alg9, Nprl2, Pacrgl, Slc4a3, Aldoa, Taf15, Tmem40, Tpra1, Rnf115, Serpina3a, Hspa8, Mpnd, Adgra1, Mrtfa, Rtn4ip1, Rassf1, Ninj2, Ccdc92b, Gm13547, Wnt2b, Heatr3,
Arnt, Slc23a2, Brd4, Trpm1, Rpl19, Cenatac, Ostm1, Fto, Vav3, Sgsm1, Ubl4a, Stil, Gbp8, Osbpl9, Ern1, Nup188, Exoc2, Fam234a, Sar1a, Tmem231, Nat8f1, Gabrq, Pank1, Zfp358, Tpst1,
Lbx2, Pigw, Mmab, Commd7, Inafm2, P2rx7, Rpe, Mrps9, Gm1043, Mbtps1, Rfxap, Sgtb, Mrpl9, Sntb2, Ppp2r1a, Acvr2a, Rdh5, Mei4, Prxl2b, Rpl15, Rfx2, Trappc8, Rab34, Rrp7a, Styxl1,
Hnrnpab, Dnmt3l, Gm49486, Fam91a1, Smim1, Helq, Cdc20, Smo, Pomgnt2, Camk1g, Tm9sf2, Vps11, Dnph1, Pcna, Stx17, Stx3, Kcne3, Las1l, Ccar1, Pradc1, Srsf3, Vat1l, Hsd17b1, Cct7, Mboat1,
Prmt3, Nop2, Ptpn21, Rpf2, Tnfaip8l2, Mob1a, Mfsd11, Nedd4, Smim14, Ube2c, Gstm5, Cnot10, Ptpn2, Gm21992, Ddx51, Cln8, Copa, Klhl42, Rpl4, Cox6a1, Lrp6, Tab3, Nsf, Fras1, Msh5,
Rell2, Iyd, Hacd2, Ap5z1, Pbx2, Rnf103, Mettl26, Npnt, Raph1, Tmem192, Tmem129, Wdtc1, Rnf41, Parp6, Lmna, Mob3a, Cbx4, Prkd1, Rpgrip1l, Eepd1, Parp11, Fbxo41, Nhlrc1, Mc1r, Gsk3a,
Ccnk, Elovl4, Gfod2, Zfp260, Zng1, Acbd7, Trp53rkb, Eloa, Antkmt, Cdk19, Ctnna1, B3galt6, Rdh14, Abca5, Aimp1, Kdm4c, Rpl39, Dusp12, Cstf2t, Cntn5, Zfp7, Spata33, Ubl7, Nudt22, Mmaa,
Cpne5, Serf2, Rmi2, Ptchd1, Ube2o, Mbd3, Slc25a15, Hcn4, Prnp, Gid8, Gpank1, Ushbp1, Abcb5, Fbxw9, Ranbp9, Slc46a1, Pfdn5, Gpr107, Pin4, Fhl2, Fdps, Castor2, Rhd, Usp54, Mlf2,
Dapl1, Zc3hav1l, Vps37a, G6pdx, Tmed4, Sptlc2, Fxn, Il17d, Mios, Cabp4, Wdr48, Mavs, Hgsnat, Resp18, Asb7, Nacc1, Inava, Rnf170, Txnl4a, Map3k9, Ccni, Pcgf6, Ndufaf3, Mier3, Ndufb9,
Pip5k1c, Snrnp35, Rhpn1, Gatb, Prpf4, Fam120c, Or4q3, Cenps, Lat, Ncald, Prdm11, Ambra1, Klf9, Bhlhe40, Znhit6, Calr, Kdm3a, Gabrg1, Eno4, Adsl, Alas1, Lyset, Scarb2, Fut8, Zfp518b,
Gmcl1, Cmc4, Letm2, Ncapd2, Dph5, Ccna2, Polr1h, Gdf9, Ddx50, Rc3h2, Hps5, Fam120b, Pim2, Astl, Pmm2, Tigd3, Prrt3, Csgalnact2, Ift80, Por, Rpusd1, Hmg20a, Stra6, 1700010I14Rik, Tle2,
Kcns3, Dnah7a, Gcc2, Cdip1, Itgb3bp, Ssx2ip, Uvssa, Atp2b4, Mthfd1, Mob4, Cep295nl, Atp6v1g2, Alyref2, Gpr179, Ago1, Amd1, Hps4, Xrn2, Tab2, Morc4, Doc2a, Grsf1, Rassf7, Hax1, Ascc1,
Adam22, Rbks, Pxmp4, Ankmy1, Pcyt1a, Bcl11a, Exog, Dnase1l2, Tob1, Zfp382, Mxd3, Tcf12, Rab11a, Tox2, Lmnb1, Nfkbid, Gm3468, Rtl6, Adprs, Erg28, Cyp1b1, Rbm34, Wdr75, Mcph1, Ptprj,
H2-T13, Hmx2, Sgms2, Slc1a5, Pgm2, Pam16, Or13a28, Xrcc6, Spred3, Wee1, Cop1, Tnni3, Stard3, Tmem205, Asphd2, Ckap4, Cgn, Sirt3, Btg2, Yipf2, Abca17, Odad4, Ppp1r16a, Trp53i13, Errfi1,
Trappc2, Shf, Trp53inp1, Ttpa, Fgfr3, Zfp948, Tbpl1, Zfp212, Dr1, Lrrc58, Yeats2, Larp7, Braf, Piga, Snrpd1, Gpr63, Wasl, Dnttip1, Cenpf, Pxylp1, Mfsd12, Pou3f2, Smim19, Osbp2, Podxl2,
Slc37a1, Lap3, Rgs7, Dtwd1, 3110070M22Rik, Evl, Or10ak7, Foxj3, Coq4, Alkbh6, Atg3, Spaca7b, Rrm2b, Coro7, Dap3, Gmip, Mdc1, Rchy1, Slfn9, Clec2d, Tk1, Garem1, Maip1, Pip4p1, Rad54l,
Capn3, Sucla2, Gin1, Hmgn3, Rbms2, Srrm3, Pgf, Lars2, Tube1, Slc9a7, Gtf3c3, Macf1, Coa8, Npas2, Hnrnpu, Tm7sf3, Scrib, Ccnc, Ebna1bp2, Hnrnpll, Dph6, Ca7, Zfp367, Kbtbd7, Irak1,
Rhob, Ncapg, Sorcs3, Fmc1, Palm, H2-DMb2, Minpp1, Pdp1, Arfgef1, Tet1, Slc18b1, Nxnl1, Chtf8, Oscp1, Rhbdl2, Col24a1, Gpr27, Asic5, 4931422A03Rik, Polr2h, Bag3, Baz1a, Syt13, Acsl6, Rims2,
Gpr155, Zfp740, Marchf2, Tsfm, Os9, Glrx5, Armc6, Xrra1, Fbxl17, Map1lc3a, Slc30a1, Zeb1, Actn3, Ephb3, Zfp790, Tmem135, Nemp1, Dlx3, Pum1, Psma1, Morc3, Slc8b1, Sc5d, Psmb6, Spock3,
Ifih1, Gimap8, Exosc8, Plppr2, Ncor2, Castor1, Synj2, Slc61a1, Zfp316, Rdh10, Rabgap1l, Abhd8, Plbd2, Rab3ip, U2af1l4, Dclre1a, Cyb5r1, Rab12, Rpain, Fbxo17, Ercc8, Rdx, Gpat4, Slc22a29, Pkn2,
Cdk1, Gm13889, Asns, Dmpk, Hspa1l, Ripk2, Cks2, Slco4c1, Kat7, P2ry12, Tulp4, Dennd4b, Isy1, Nme6, Dnai2, Btbd17, Tspan5, Tmem176b, Zfp267, Phyhip, Fam149b, C3ar1, Clcc1, Mfsd1, 6430550D23Rik,
Atxn2l, Mydgf, Ezr, Rfwd3, Myh14, Jade1, Nin, Chac1, Sgk1, Klc2, Kidins220, Cdc42bpb, Myl4, Pianp, Kbtbd2, Zfp524, Ybx2, Rgp1, Sh3glb2, Kctd5, Tmem107, Ect2l, Gsdmd, Scgb1c1, Tcta,
Fzd7, Pdcd6, Cfap97, Ppara, Fgfr2, Calu, Lmo1, Fcsk, Col25a1, Kmt5c, Fcf1, Oxct1, Elp6, Atad1, Mei1, Fbxl4, A330017A19Rik, Pde4a, Ier2, Robo2, Uap1, Drc11, Taf3, Dexi, Ergic1,
Gys1, Rps11, Nsd1, Prelid3a, Slc15a4, Enkd1, Lclat1, Gtf3c1, Usp5, Tmem120b, Tmem223, Bcas1, Srpra, Iqcc, Mcrs1, Pfn2, Gm3604, Erg, Ube2v2, Shmt2, Cfap65, Fam78a, Usf1, Dyrk3, Mitd1,
B4galt5, Vkorc1l1, Pcnt, Pdxp, Bltp3b, Mrpl57, Gprin1, Ak7, Arid5a, A930004D18Rik, Thtpa, Senp5, Gpr180, Ubap2l, Dnajc14, Tapt1, Sult2b1, Tmprss4, Ecd, Atp5mg, Mplkip, Dynlt3, Klhdc2, Fyttd1, Rnf38,
Rnf113a1, Evpl, Snrnp48, Gstm1, Eif4b, Paip1, Ca5b, Rfx6, Fam167a, Otud7a, Mrrf, Hsp90aa1, Lrrc14, Rp9, Synpo2, Stx1a, Cacnb3, Vapb, Ghr, Gpsm2, Ints6, Cxxc5, Crip1, Ampd2, Kctd2,
Pdzd8, Pias2, Tmem60, Ap2a2, Aldoc, Supt16, Uqcrc1, Nolc1, Snrpd3, Pank3, Pnma1, Atpaf2, Naa12, Jazf1, Ss18l1, Ndufs1, Agfg1, Keap1, Slc49a4, Traj43, Frrs1, Slc39a4, Eif5a2, Adgrg1, Napa,
Pask, Srrt, Ptma, Fam227a, Pold2, Pik3ip1, 9130213A22Rik, Sgpp1, Map4k4, D7Ertd443e, St6galnac4, Stat6, Ciao1, Pttg1, Xkr7, Pptc7, Arhgef10l, Cnst, F8a, Lrch1, Vps72, Gpatch11, Klb, Micu2, Hhipl1,
Zfp408, Tmem184a, Ssr3, Pbx1, Arfip2, Psmd2, Sumf2, Pgs1, Arhgap19, Rnf114, Dgkb, Osr2, Mapk3, Gmps, Rpl5, Gng12, Gm20517, Lage3, Cenpn, Pik3cb, Myo5b, Eif3f, Snx24, Plekhf2, Denr,
Slc29a4, Kif24, Gsn, 4933414I15Rik, Sumo2, Cuedc1, Klhl38, Prn, C2cd4b, Neu3, Usp30, Abhd10, Sh3rf3, Slc11a2, Dnajb9, Atp6ap2, Slc35a5, Gdap2, Pcyt2, Prkaa1, Phldb1, Plpbp, Cox8a, Sppl2b, Mfap1a,
Mrln, Lin7b, Cd44, Etfb, Slco2b1, Csgalnact1, Tbc1d15, Ccdc61, Ppil3, Samd15, Nfam1, Dcph1, Hspa4, Tns3, Ppip5k2, Hexa, Peli3, Ppm1g, Trip4, Smap2, Mta3, Pla2g6, Casc3, Ice2, Gm28043,
Tmcc2, Prpsap1, Atxn1, Atp5f1d, Tor1aip1, Mynn, Arl5a, Dennd4a, Helb, Marchf7, Sema6a, Mgrn1, Ercc3, Hspa14, Psmc4, Fgr, Gmppb, Lrrc8a, Snip1, Prmt6, Vgf, Ier5, Tmod1, Sec22c, Rnf213,
Ptprr, Dock5, Cdc37, Polr1f, Proser3, Txndc11, Bloc1s1, Gabarapl2, Irx4, Tceal1, Yju2b, Tmem41b, Lipt1, Brd1, Lrp12, Acacb, Cbs, Stt3b, Hdac8, Mtnd1, Stk36, Dcaf15, Tpd52l2, Zbtb6, Wdr26,
Nrip1, Slc16a6, Pex16, Golt1b, Alms1, Cdc42ep4, Snx27, F11r, Atp8b2, Topors, Zfp612, Mapre1, Fam187b, Ddx49, Chchd2, Oip5, Ccdc59, Myl12b, Snx18, Dusp22, Ermp1, Fancl, Clpp, Fam219b, Hyi,
Setd2, Anxa6, Fgd1, Tmem87a, Gm10234, Golga4, Lta4h, Arv1, Scnn1g, Hoxa7, Phf1, Cic, Lrrc18, Prdx6, Chga, Adgrb1, Hdac4, Nle1, Marchf6, Rusf1, Dhx8, Prkcsh, Ccdc174, Bend7, Mtx2,
Utp14a, Coa4, Zfp395, Kntc1, Strn3, Pla2g4b, Zfp1006, Fmr1, Hnrnph2, Calm3, Chuk, Klf7, Cep250, C1galt1c1, Mettl23, Akirin1, Efr3b, Lbhd1, Set, Raver2, Dnajc5, Yju2, Tmcc1, Cebpa, Ghrhr
